Organism: Homo sapiens
Source: Gene Ontology annotations
Aspect: biological process
Evidence codes: IBA biological aspect of ancestor; IDA direct assay; NAS non-traceable author statement

Genes annotated directly (35):
- PDCD7 (programmed cell death 7): involved in, NAS PMID:38484052
- SNRNP40 (small nuclear ribonucleoprotein U5 subunit 40): involved in, NAS PMID:38484052
- SNRPB (small nuclear ribonucleoprotein polypeptides B and B1): involved in, NAS PMID:38484052
- SNRNP35 (small nuclear ribonucleoprotein U11/U12 subunit 35): involved in, NAS PMID:38484052
- SNRPG (small nuclear ribonucleoprotein polypeptide G): involved in, NAS PMID:38484052
- PRPF31 (pre-mRNA processing factor 31): involved in, NAS PMID:38484052
- TXNL4B (thioredoxin like 4B): involved in, NAS PMID:38484052
- PRPF6 (pre-mRNA processing factor 6): involved in, NAS PMID:38484052
- SNRPF (small nuclear ribonucleoprotein polypeptide F): involved in, NAS PMID:38484052
- USP39 (ubiquitin specific peptidase 39): involved in, NAS PMID:38484052
- SNRPD3 (small nuclear ribonucleoprotein D3 polypeptide): involved in, NAS PMID:38484052
- SNRNP48 (small nuclear ribonucleoprotein U11/U12 subunit 48): involved in, NAS PMID:38484052
- SF3B2 (splicing factor 3b subunit 2): involved in, NAS PMID:38484052
- SF3B5 (splicing factor 3b subunit 5): involved in, NAS PMID:38484052
- SNRNP25 (small nuclear ribonucleoprotein U11/U12 subunit 25): involved in, NAS PMID:38484052
- ZMAT5 (zinc finger matrin-type 5): involved in, NAS PMID:38484052
- EFTUD2 (elongation factor Tu GTP binding domain containing 2): involved in, NAS PMID:38484052
- SNRPD2 (small nuclear ribonucleoprotein D2 polypeptide): involved in, NAS PMID:38484052
- PRPF3 (pre-mRNA processing factor 3): involved in, NAS PMID:38484052
- SF3B6 (splicing factor 3b subunit 6): involved in, NAS PMID:38484052
- PRPF8 (pre-mRNA processing factor 8): involved in, NAS PMID:38484052
- CENATAC (centrosomal AT-AC splicing factor): involved in, NAS PMID:38484052
- SART1 (spliceosome associated factor 1, recruiter of U4/U6.U5 tri-snRNP): involved in, NAS PMID:38484052
- SF3B1 (splicing factor 3b subunit 1): involved in, NAS PMID:38484052
- SF3B3 (splicing factor 3b subunit 3): involved in, NAS PMID:38484052
- SNRPD1 (small nuclear ribonucleoprotein D1 polypeptide): involved in, NAS PMID:38484052
- SNRPE (small nuclear ribonucleoprotein polypeptide E): involved in, NAS PMID:38484052
- PHF5A (PHD finger protein 5A): involved in, NAS PMID:38484052
- DDX23 (DEAD-box helicase 23): involved in, NAS PMID:38484052
- SNRNP200 (small nuclear ribonucleoprotein U5 subunit 200): involved in, IDA PMID:35241646; NAS PMID:38484052; IBA
- SF3B4 (splicing factor 3b subunit 4): involved in, NAS PMID:38484052
- PRP4K (pre-mRNA processing factor kinase PRP4K): involved in, NAS PMID:38484052
- SNU13 (small nuclear ribonucleoprotein 13): involved in, NAS PMID:38484052
- SCNM1 (sodium channel modifier 1): involved in, NAS PMID:38484052
- PRPF4 (pre-mRNA splicing tri-snRNP complex factor PRPF4): involved in, NAS PMID:38484052

Complexes and other annotated entities (1):
- Minor Spliceosomal Pre-B complex: involved in, NAS PMID:38484052

GO term: spliceosome conformational change to release U4 (or U4atac) and U1 (or U11)
Rearrangement of the pre-catalytic spliceosome containing U4 (or U4atac) and U1 (or U11) snRNPs to unpair U4 (or U4atac) from U6 (or U6atac) and release it from the spliceosomal complex along with U1 (or U11).
Identifier: GO:0000388
Parent terms: is a protein-RNA complex assembly; part of spliceosomal conformational changes to generate catalytic conformation
